# sex chromosome

Organism: Homo sapiens
Source: Gene Ontology annotations
Aspect: cellular component
Evidence codes: IEA electronic annotation; ISS sequence or structural similarity

A chromosome involved in sex determination.

Genes annotated directly (2):
- SMC5 (structural maintenance of chromosomes 5): located in, ISS
- SMC6 (structural maintenance of chromosomes 6): located in, ISS; IEA

Further genes annotated to more specific terms (30):
BIRC2, BRCA1, CDK2, DMRTC2, DNMT3A, EED, ESCO2, FIRRE, H2AX, HNRNPU, HSF5, LRIF1, MACROH2A1, MACROH2A2, MAEL, PBX4, PCGF3, PCGF5, PHC1, PLK4, RING1, RNF2, SIN3B, SMARCB1, SMARCC1,
SMCHD1, SPDYA, SUZ12, UBE2B, XIST

Identifier: GO:0000803
Parent terms: is a chromosome
Child terms with annotated genes: X chromosome (10); Y chromosome (2); sex chromatin (6); XY body (15); dosage compensation complex (1); inactive sex chromosome (1)
